# PMC7891934-elife-62273-supp7.xlsx-SpC 9Dpi-17 Common Elements In SpC 179-Immune-Neural-Pleiotropic-genes And SpC-9 Synaptic-DOWN

Organism: Homo sapiens
Source: Enrichr library Rummagene signatures
Set type: gene sets mined from supplementary tables of open-access papers
Resource: https://rummagene.com/

Labelled down (17):
ADAM10, APP, BCR, CYFIP2, DOCK10, FGFR2, FZD3, HCLS1, LRRC7, NEDD4, PSEN1, PTK2, PTN, PTPRZ1, PURA, RTN4, SNAP25

Study: PMC7891934
